Trait: cholesterol amount
Species: Homo sapiens
Database: Rat Genome Database Vertebrate Trait annotations
Description: The proportion, quantity, or volume in the body of these most abundant steroids in animal tissues, and precursors to steroid hormones and bile salts; also components of plasma membranes.
Identifier: VT:0003947
Synonyms: cholesterol level
Parent terms: is a lipid amount; is a cholesterol homeostasis trait; is a sterol amount
Evidence codes: ISO sequence orthology

Genes annotated directly (1):
- NR4A1 (nuclear receptor subfamily 4 group A member 1): ISO PMID:24722447
